Set: Abnormal Urinary Bladder Morphology MP:0000538
Species: Mus musculus
Database: Enrichr library MGI Mammalian Phenotype Level 4 2024
Set type: genes associated with a phenotype
Resource: http://www.informatics.jax.org/

Genes (69):
- Or1e1 (olfactory receptor family 1 subfamily E member 1)
- Ptk6 (PTK6 protein tyrosine kinase 6)
- Nhlh2 (nescient helix loop helix 2)
- Ret (ret proto-oncogene)
- Atf2 (activating transcription factor 2)
- Papolb (poly (A) polymerase beta (testis specific))
- Slitrk5 (SLIT and NTRK-like family, member 5)
- Krt72 (keratin 72)
- C16ORF89
- Wnt5a (WNT family member 5A)
- Pcsk5 (proprotein convertase subtilisin/kexin type 5)
- Hcar2 (hydroxycarboxylic acid receptor 2)
- Rras2 (RAS oncogene related 2)
- Dnase1 (deoxyribonuclease I)
- Rnf128 (ring finger protein 128)
- Tulp4 (TUB like protein 4)
- Clcnka (chloride channel, voltage-sensitive Ka)
- Dach2 (dachshund family transcription factor 2)
- Abhd11 (abhydrolase domain containing 11)
- HLA-A
- Aadac (arylacetamide deacetylase)
- Plppr5 (phospholipid phosphatase related 5)
- Ephb1 (Eph receptor B1)
- Fbxo25 (F-box protein 25)
- Chrm3 (cholinergic receptor, muscarinic 3, cardiac)
- Cacnb2 (calcium channel, voltage-dependent, beta 2 subunit)
- ZNF236
- Myh11 (myosin, heavy polypeptide 11, smooth muscle)
- Piezo1 (piezo-type mechanosensitive ion channel component 1)
- Crx (cone-rod homeobox)
- Foxo4 (forkhead box O4)
- Grem1 (gremlin 1, DAN family BMP antagonist)
- Htr3a (5-hydroxytryptamine (serotonin) receptor 3A)
- Cdk12 (cyclin dependent kinase 12)
- Brinp3 (bone morphogenetic protein/retinoic acid inducible neural specific 3)
- Aprt (adenine phosphoribosyl transferase)
- Gfra1 (glial cell line derived neurotrophic factor family receptor alpha 1)
- Nos1ap (nitric oxide synthase 1 (neuronal) adaptor protein)
- Ubtf (upstream binding transcription factor, RNA polymerase I)
- Aopep (aminopeptidase O)
- Insig1 (insulin induced gene 1)
- Dennd2c (DENN domain containing 2C)
- Proser2 (proline and serine rich 2)
- Slc3a1 (solute carrier family 3, member 1)
- Lrrtm2 (leucine rich repeat transmembrane neuronal 2)
- Arih2 (ariadne RBR E3 ubiquitin protein ligase 2)
- Naa38 (N(alpha)-acetyltransferase 38, NatC auxiliary subunit)
- Actl7b (actin-like 7b)
- Pdgfb (platelet derived growth factor subunit B)
- Myocd (myocardin)
- Hnrnpa1 (heterogeneous nuclear ribonucleoprotein A1)
- Ddb1 (damage specific DNA binding protein 1)
- Ddi2 (DNA-damage inducible protein 2)
- Cdc50b (cell division cycle 50 P4-ATPase accessory subunit B)
- Meis3 (Meis homeobox 3)
- Bmerb1 (bMERB domain containing 1)
- Afdn (afadin, adherens junction formation factor)
- Caskin1 (CASK interacting protein 1)
- Esr2 (estrogen receptor 2 (beta))
- Eif4enif1 (eukaryotic translation initiation factor 4E nuclear import factor 1)
- Odf4 (outer dense fiber of sperm tails 4)
- Cops7a (COP9 signalosome subunit 7A)
- Lmod3 (leiomodin 3 (fetal))
- Chrnb4 (cholinergic receptor, nicotinic, beta polypeptide 4)
- Rnd2 (Rho family GTPase 2)
- Plod3 (procollagen-lysine, 2-oxoglutarate 5-dioxygenase 3)
- Pdgfd (platelet-derived growth factor, D polypeptide)
- Ahr (aryl-hydrocarbon receptor)
- Fbn1 (fibrillin 1)
